decreased protein localization to mitochondrion
Schizosaccharomyces pombe, PomBase single-locus phenotype annotations

A cell phenotype observed in the vegetative growth phase of the life cycle in which the localization of a protein to the mitochondrion is decreased.

Identifier: FYPO:0007038
Synonyms: decreased protein localisation to mitochondrion; decreased protein localization to mitochondrion during vegetative growth; reduced protein localization to mitochondrion
Parent terms: is a abnormal protein localization to mitochondrion
Child terms with annotated genes: decreased protein localization to mitochondrion, with protein mislocalized to cytoplasmic foci (1); decreased protein localization to mitochondrion, with diffuse cytoplasmic protein mislocalization (2)

Genes whose perturbation gives this phenotype (3):
- mim1 (MIM complex subunit Mim1): mim1delta (deletion, microscopy) PMID:33138913; mim1delta (deletion, Western blot assay) PMID:33138913
- mim2 (protein mim2): mim2delta (deletion, microscopy) PMID:33138913; mim2delta (deletion, Western blot assay) PMID:33138913
- pos5 (NADH kinase Pos5): pos5-GFP (fusion_or_chimera, Not assayed or wild type, microscopy) PMID:41926382

Further genes annotated to more specific terms (3):
- atg43 (mitophagy receptor Atg43)
- tom70 (TOM complex subunit Tom70)
- phb2 (prohibitin Phb2)
